myosin-light-chain-phosphatase activity
Bos taurus, Gene Ontology annotations

Catalysis of the reaction: myosin light-chain phosphate + H2O = myosin light chain + phosphate.

Identifier: GO:0050115
Synonyms: [Myosin light-chain]-phosphatase activity
Parent terms: is a phosphoprotein phosphatase activity
Aspect: molecular function
Evidence codes: IEA electronic annotation; ISS sequence or structural similarity

Genes annotated directly (1):
- PPP1CB (protein phosphatase 1 catalytic subunit beta): enables, IEA; ISS
